Organism: Homo sapiens
Source: Enrichr library Jensen COMPARTMENTS
Set type: proteins located in a subcellular compartment
Resource: http://compartments.jensenlab.org/

Genes (29):
ADAM12 ADAM2 ADAM8 BCAR1 CEBPZ CPB1 CPB2 FLT4 ITGA4 ITGA7 ITGA9 ITGB7 KCNJ15 KDR MADCAM1 PTHLH PTK2 PXN SAT1 SPP1 SRC TAGLN TGM2 THBS1 TNC
TNFRSF11B VCAM1 VEGFC VEGFD

Gene list: Integrin alpha9-beta1 complex
